Organism: Pseudomonas aeruginosa PAO1
Source: Gene Ontology annotations
Aspect: biological process
Evidence codes: IBA biological aspect of ancestor; IEA electronic annotation

Genes annotated directly (2):
- alaS (alanine--tRNA ligase): involved in, IEA; IBA
- PA2106 (hypothetical protein): involved in, IEA

GO term: alanyl-tRNA aminoacylation
The process of coupling alanine to alanyl-tRNA, catalyzed by alanyl-tRNA synthetase. The alanyl-tRNA synthetase is a class-II synthetases. The activated amino acid is transferred to the 3'-OH group of an alanine accetping tRNA.
Identifier: GO:0006419
Parent terms: is a tRNA aminoacylation for protein translation
